# regulation of histone acetylation (GO:0035065)

Organism: Drosophila melanogaster
Source: FlyEnrichr library GO Biological Process 2018
Set type: genes annotated to a Gene Ontology biological process

Genes (11):
- Set8 (SET domain containing 8)
- Yeti (yeti)
- Parg (Poly(ADP-ribose) glycohydrolase)
- Polr2D (RNA polymerase II subunit D)
- Noc2 (Nucleolar complex protein 2)
- HDAC1 (Histone deacetylase 1)
- Gug (Grunge)
- upSET (upSET)
- Ada2b (transcriptional Adaptor 2b)
- Ada3 (transcriptional Adaptor 3)
- Sirt1 (Sirtuin 1)
